TFAP2D (transcription factor AP-2 delta)
Homo sapiens, ChEA3 tissue library, muscle

Content: genes co-expressed with the factor in samples of this tissue

Co-expressed genes (300):
HHIP, LYPD1, THAP12P8, EDN1, CACNG7, CDH6, SOX17, PTGS1, PTCRA, SVIP, HCG4, RP11-53M11.5, GCKR, PCDH10, AMTN, PLEK2, CST1, CCN2, PTGIR, MGARP, ZNF185, HAPLN1, CD200, PRR15, PAPSS2,
SEL1L3, MYCT1, FXYD5, DAW1, CCDC179, ADORA2B, TMEM82, GJA1, VIPR1, CPA4, ADGRL4, STATH, B4GALT1, CNTNAP3P2, MMP14, FOXC2, SPRED3, GPR150, RHOJ, MARCHF4, RGS4, IL37, CACNG8, ESM1, PPP4R4,
ECE1, SPHK1, RIPK2, FURIN, FKBP1A, BDNF, NCEH1, PRSS3, FRMD4A, MOV10L1, AADAC, L3MBTL3, HYI, GKN3P, PHLDA2, TXNDC5, OSCAR, UGT2A2, PAPPA, PF4V1, CLCF1, ARSB, C11orf91, MMP1, INSYN2B,
LRRC15, TPBG, C1QTNF1, GKN2, SH3RF1, PMCH, GLIPR1, AFAP1, SEC14L2, NIPA1, TLR4, IL6, SOST, HEG1, RAC2, TGFA, BMP6, SNAI1, BHLHA15, COL13A1, TOX2, PVR, EXT2, SH3BGRL3, WDR1,
SPATS2, RP11-48O20.5, CKAP4, IER3, IFNWP19, FNDC4, SPOCK1, WNK4, ASPHD1, ATP13A3, KRT8P42, TSPO, ITGA2, SLAMF9, ZNF804A, DIRAS3, KIAA1549L, HSPG2, TFPI2, ACOT7, ENG, ELOVL1, RALA, C11orf24, BMAL2,
KDELR3, C1GALT1P2, RP11-456N14.6, OCIAD2, GNA14, RP11-95M15.2, SPOCD1, IL11, GPR4, INHBA, FSCB, PDIA5, TOR4A, AC112229.1, PRAF2, FAM27B, ENC1, ARHGDIB, RP11-27I1.6, ANXA10, ATP2C1, GNG11, XXBAC-BPG170G13.31, TRPV4, ZNF175,
TMEM44, ULBP2, IL33, RP11-187C18.3, CSF2RB, ZC3H12A, KCTD8, FUT8, SMAGP, PCDHGB5, CYP2S1, ALDH1A3, SACK1G, TGFB1, SULT1D1P, RP11-686D22.3, CCIN, SHB, CXCL1, CST4, SWAP70, CXCL6, TMEM165, CNTNAP3, AADACP1,
NPAS2, TMC3, IZUMO1R, SRGN, PI3, TGM2, USB1, ADAM15, STXBP2, SELENOT, PTBP1P, RAB3B, IFNWP2, ASL, VASP, ADAMTS12, ZG16B, SLC25A22, IMPDH1, PTGS2, PTPRJ, PEAR1, ATOSB, YES1, CCL2,
SDR42E1P4, RAB32, ARPC1B, SRPX, EDEM1, NRCAM, RNF145, GALNT10, TMEM256-PLSCR3, SLC1A1, DLX2, PLA2G5, SERPINE1, LPCAT2, IL1A, KRT7, CLMB, SDR42E1P3, MBOAT7, MSN, CDCP1, CREB3, ALG2, KRTAP4-12, COTL1,
RP1-172H20.4, RGS10, MMP10, CXCL3, ZNF560, FST, FZD6, CDA, PDCD1LG2, SLC35C1, DNAJC22, FLI1, CTPS1, RP11-126O22.9, SERPINB8, PLK3, LIF, CAP1, GPR176, COL4A4, LAMC1, FBXL9P, MYADM, ISLR, IFFO2,
MACIR, SDSL, TRAF3, NHS, PLOD1, FRMPD4, PRR7, LRRC59, FEZ1, DRP2, FOSL1, FBLIM1, SEC24D, IFNA13, FOXD1, NMNAT2, IL1B, P4HB, EPHA5, CAMK2N2, PTGIS, SIPA1L1, MICB, TMEM87B, LPCAT1,
KLF16, DUX4L51, GFUS, CMTM7, NCOA7, MTHFD1L, CNTNAP1, ERLEC1, TMIGD3, MOGS, TMEM59L, MYO10, OR2G6, IFNA1, KRT18P54, GGACT, RP11-111F5.2, CLTA, AC007064.29, TNFRSF10D, PXDC1, TMEM184B, TNFAIP1, DAZ4, C5orf52
